Factor: Smad1 (SMAD family member 1)
Organism: Mus musculus
Source: ChIP-Atlas target genes
Method: ChIP-seq peaks within 1 kb of the transcription start site, averaged over public experiments; at most 1,000 genes are listed

Genes ranked by mean peak score (1000):
Tia1, Ilf2, Fmc1, Mettl26, Prmt5, Knl1, Lta4h, Polg, Ndufs7, Mynn, H4c8, Wbp4, Elf1, Rps29, Smarcc2, Trim41, Cfap418, Agbl5, Plekhg2, Ctnna3, Ppp6r3, Med16, Rab11a, Oasl1, B4gat1,
Tceal3, Sacm1l, Ccdc107, Asmt, Psmb3, Polr3e, Fbxo31, Aloxe3, Acp6, LTO1, Lasp1, Sord, Sspn, Crebzf, Rnase4, Ang, Ccar1, Zbtb2, Arc, Ccdc88a, Id1, Ssbp2, Hey1, Ints8, Skil,
Bmpr1a, H1f10, Gnas, Gabpb1, Atf2, Hes5, Smad9, Qtman, Arid2, Kctd1, Zzz3, Gmeb2, Ddx19a, Sh3glb1, Clptm1, Tulp4, Pgk1, Noct, Bcl7a, Lrp6, Trim59, Kmt2a, Cbln1, Nanos1, Thsd7a,
Marchf7, Srd5a3, Grik3, Tut7, Nfkbia, Zmynd11, Herc1, Tab2, Sfi1, Chmp6, E130308A19Rik, Tdrd3, Zc3h6, Mtf2, Samd1, Sall3, Ext1, Nog, Insig1, Ulk2, Gse1, Zfp219, Kpna1, Ddhd2, Cux1,
Get4, Srcap, Tmcc3, Thap1, Gga1, Parp2, Mtmr10, Ube2ql1, Ttc14, Atf6, Smad1, Lsm14a, Nfyc, Asf1b, Kcnc4, Farp2, Tmco1, Ccnj, Ube2d2a, Mrpl40, Hira, Bzw1, Rbpj, Unc5b, Urgcp,
Drc8, Rdx, Rnf180, Cxxc5, Kctd6, Brf1, Odc1, Usp47, Matr3, Lrrc4, Olig1, Smad7, Sfmbt1, Ctnna1, Epc1, Spred1, Fitm2, Rab6a, Rnf157, Rnpc3, Zbtb18, Mapk14, Phf12, Ccdc71l, Scaf8,
Fam76a, Qrich1, H1f0, Kcnmb4, Septin7, Ddr1, Slc44a1, Denr, Adnp, Tmcc2, Gdi2, Pias2, Msi1, Adam12, Asxl1, Tmed2, Ldlrad3, Ube2d3, Ninj1, Me2, Cdh6, Pank2, Pds5a, 4833439L19Rik, Slc39a7,
Rxrb, Ago4, Strbp, Eif5, Ddx6, Cct8, Scaf4, Phip, Pth2, Cdk12, B3glct, Vezt, Ube4b, Fgd6, Abi1, Puf60, Sipa1l1, Fubp1, Dnajb4, Smad6, Cul3, Rmi1, Hnrnpk, Nop14, Grk4,
Gpbp1, Rybp, Shb, Cep350, Rubcn, Pkig, Pbld2, Hnrnph3, Upf3a, C2cd4b, Nup58, Grin3a, Hspa4, Arf3, Smad5, Tafa5, Maz, Sqle, Rnf182, Ube2j1, Rps7, Ggnbp2, Nudt19, Sp3, Mrtfb,
Sugp1, Mau2, Nrep, Maneal, Ubr3, Cadps, Amer2, Rraga, Supt5, Spata1, Gng5, Rpl10a, Ppp4r3b, Rictor, Psmd5, Chd9, Taok1, Akap11, Eif4a3, Zfp91, Lpxn, Ankfy1, Olfm2, Psmb2, H4f16,
Zbtb40, Znfx1, Fyttd1, Pabpn1, Grhl1, Meaf6, Coq9, Ciapin1, Kmt5b, Snx5, Mgme1, Sez6, Sdk1, B230219D22Rik, Micos10, Osbpl2, Golm2, Cdkn2aip, Mex3b, Cbfa2t3, Brwd1, Spire1, Trim62, Macir, Tspyl1,
Adora1, Ska3, Mrpl57, Erc1, St7, Hsp90aa1, Eef2k, Sgk3, Mob4, Ireb2, Klhl21, Rpl26, Slc25a4, Atp1a1, Ddx20, Zbtb25, Zbtb1, Ppp4r2, Lamp1, Wdr27, 1600012H06Rik, Rbm26, Atp9a, Nr3c1, Tmem209,
Ssmem1, Stxbp4, Cox11, Brd3, Ino80, Rai1, Med12l, Cnot6l, Srp19, Pcbp1, Gmppa, Btbd10, Uhrf2, Tmem116, Erp29, Styxl1, Mdh2, Calm2, Cul5, Stk32a, Sec23ip, Smim10l1, Nsun3, Sec62, Nptn,
Slc35b4, Dffa, Lbr, Dcaf6, Ubtf, Nr2f6, Hsbp1, Foxj3, Mms22l, Plec, Wdr77, Atp5pb, Ints15, Vdac3, Kazald1, Dag1, Ski, Lipt2, Exoc6, Mob1a, Rab33b, Neo1, Mbd3, Tcf25, Ss18l1,
Psma7, Clcn4, Tas1r1, Nol9, Sgsm2, Zfp362, Trip12, Fbxo36, Naa35, Igf1r, Utp14b, Acsl3, Nudt1, Ssbp1, Wnk1, Hes1, Exosc10, Zfp654, Cggbp1, Sumo2, Med13l, 1600014C23Rik, Tnrc6c, Usp34, Trib1,
Ikzf5, Acadsb, Srsf10, Rbm39, Ercc6l2, Tbl1xr1, Ppp1r12a, Gpr19, BC107364, Pibf1, Dis3, Dhrs13, Kcnq3, Hmgb1, Chuk, Tmem64, Gnb2, Ankrd13c, Skida1, Safb2, Safb, Luc7l2, Bmpr2, Tmem129, Tacc3,
Slc2a13, Ncoa4, Scrt2, Nprl3, Srsf5, Gid8, Pole3, 4933430I17Rik, Trim80, Map3k7, Scaf11, Cbx5, Tmem250, Ccnyl1, St3gal5, Taf4, Rhou, D3Ertd751e, Ctcf, Zfp398, Tcerg1l, Dennd5b, Ift46, Rps19, Tent4b,
Tnpo1, Srsf4, Tarbp1, Lrp12, Caprin1, Tsr1, Txndc9, Sirt1, Eif5b, Usp53, Slc39a9, Erh, Kat6a, Hacd1, Haspin, Dbr1, Atad2b, Rcn2, Rps3a1, Bckdk, Tubgcp5, Arhgef7, Rpl7a, Med22, Rps28,
Nutf2, Ndufa7, Scamp5, Klf4, Icmt, Dynll2, Tcf12, Fgfr1, Syt9, Cct5, Atpsckmt, Abhd18, Myef2, Mpc2, Senp6, Naa38, Cyb5d1, Ckap4, Stk38l, Gclm, Fadd, Glce, Nkrf, Fech, Pop7,
Mfsd8, Zfp566, Wwc2, Prpf4, Cdc26, Thoc1, Jazf1, Frg2f1, Plekha8, Dnajc27, Gars1, Vps4b, Magi1, Lss, Ahctf1, Nol11, Kctd15, Mcts2, Cnnm1, Rpl12, Lrsam1, Ccnl1, Dido1, Ankrd17, Adamts8,
Drg1, Sec63, Copb2, Map2k4, Fzd7, Epn1, Dctn2, Ptpn4, Pde8a, Mmgt2, Lrrc75a, Arid1a, Timm17a, Asap2, Gopc, Mettl9, Hes6, Zfp24, Fnbp1l, Dzip3, Cnnm4, Cip2a, Slc25a11, Rnf167, Anp32b,
Rab5c, Slc15a4, Spns2, Pm20d2, Kansl1, Timm13, Nfat5, Plcb4, Zfp568, Ramac, Ccdc62, Smg5, Cnnm3, Pofut1, Plagl2, Kcnh2, Pop5, Ss18, Marcksl1, Pcif1, Poldip3, Tmem183a, Elf2, Klf11, Zfp280d,
Mark1, Kif1b, Nucleolin, Gpatch3, Shisa2, Nsd3, Map2k2, Zfp664, Ccdc92, Atxn2l, Setd5, Ldha, Dennd6a, Raph1, Banp, Vmac, Ndufa11, Cirbp, Rc3h2, Mbtps1, Lemd1, Agrn, Npm1, Rpp38, Dennd2a,
Dars1, Snrpg, Prdx1, Jdp2, Sap18b, Sap18, Relch, Pign, Vsx1, Art4, Dhcr24, Mettl16, Calm3, Srsf3, Aff4, Commd3, Dok6, Aip, Ldb1, Mysm1, Ate1, Pnp, Smpdl3a, Slfn14, Cops3,
Strip1, Cltc, Mak16, Rps6, Psmg2, Cep76, Scand1, Cnbd2, Yipf3, Polr1c, Lrrc58, Ube2z, Hs6st1, Ecpas, Spdl1, Prkcz, Polr2b, Noa1, Fzd3, Etf1, Mdc1, Klf13, Atf7, Mrps7, Gga3,
Tasor2, Adss, Cand1, Exo5, BC004004, Suz12, Nckap1, Hmgxb4, Calm1, Plxnb1, Micu2, Spata33, Mre11a, Chmp1a, Ankrd49, Galnt7, Rfesd, Dok5, Cep70, Ncbp3, Gne, Pkd1, Pcmtd1, Ugt8a, Tmem134,
Arl4a, Znrf1, Creld2, Alg12, Cdc45, Adcy1, Pcgf5, Brd1, Snap91, Kras, Fut8, Foxk2, Rmnd5a, Pura, Cenpt, Atp2c1, Pnpla6, Epb41l4b, Mob1b, Prkaa1, Agl, Nin, Siah1b, Ppp1r2, Tmem86b,
Runx1t1, Pum1, Ebf4, Hells, Trim9, Ermp1, Cyc1, Sde2, Brpf1, Pik3r2, Yod1, Pmf1, Slc35f1, Tmem267, Srek1, Hectd1, Xpc, Lsm3, Wdr6, Pfn2, Rasa1, Klc1, Mafg, Trim24, Syt7,
Peli1, Spsb3, Spry2, Nubp2, Hipk3, Rnf4, Phf5a, Aco2, Fmnl3, Eapp, Pou4f1, Cd2bp2, N4bp2, Tlk2, Creb1, Cmip, Thra, Exoc5, D5Ertd579e, Ap5m1, Ctnnd2, Trappc2, Smdt1, Polr2e, Ofd1,
Edrf1, Zbtb7c, Smarca5, Aatk, Ark2n, Synm, Nktr, Cux2, Ptgr2, Nacc2, Mfhas1, Lsm8, Atp2b1, Thada, Mkln1, Lifr, Tmem60, Scmh1, Phtf2, Frmd6, Smg7, Ppp2r5a, Gpr135, Frmd4a, Ascl4,
Wdr73, Scn8a, Srsf2, Fbxl14, Rras2, Rbm33, Bmper, Tgfbrap1, Dnajb14, Dcaf10, Chd1l, Pdzd8, Csde1, Ssbp3, Fcho2, Zfp704, Cacybp, Naa25, Josd2, Asph, Ift74, Fam168a, Chic2, Zfat, Mprip,
Ppm1g, Lmo2, Ncapg, Zc3h15, Nefh, Ap1b1, Ahi1, Sec24b, Entpd5, Bbof1, Mon2, Syt11, Jmjd1c, Enox1, Otud1, Gtf2a1, Cd164, Gtf2i, Smndc1, Bcl9, Slc5a6, Atraid, Ap2a1, Vps37b, Foxn2,
Tle5, Shoc2, Bbip1, Rnf2, Pcmt1, Tle4, Hmox2, Fam168b, Tmem132b, Pgrmc2, Psph, Galnt1, Chrac1, Cct6a, Tob1, 4933428G20Rik, Lpin2, Ezh2, Celf2, Wtap, Irf2bp2, Zfp317, Pard3, Cebpb, Ythdc1,
Fam117b, Lrrc8b, Mrpl15, Dnah9, Zfp518a, Ccne2, Mllt3, Bclaf1, Ppp1r3e, Nenf, Mbnl1, Thap7, Phax, Aldh7a1, Il1rl1, Notch2, Lcmt2, Mapda, Mapk6, Ergic2, Zfp777, Ndrg4, Kin, Kdm3b, Atp5f1c,
Upp2, Prkca, Acvr1, Rfc5, Zwilch, Rpl4, Yy1, Rfx1, Calr, Tmem107, Lrrc8c, Chn1, Cdyl2, Tjp2, Pdgfc, Glcci1, Ctdp1, Nr4a2, Tbkbp1, Zfp800, Sephs1, Evi5, Ank1, Sac3d1, Tpst2,
Ssh2, Pgp, D630003M21Rik, Snn, Znrf2, Tpr, Stx4a, Rufy3, Odr4, Evl, H3c15, H3c14, Zfp512b, Ypel5, Tnk2, Zfand3, Kdm1a, Cd2ap, Trim28, Plcl1, Cab39l, Bcan, Spc25, Nop58, Gadd45g,
Ubqln1, Card19, Btbd9, Vps26c, Tlk1, Setdb2, Pik3ca, Gm45935, Mettl8, Map3k5, Dcaf17, Pdxp, Pdik1l, Fst, Map4k4, Tlnrd1, Stim2, Lrp3, Grsf1, Klhl2, Ubxn2a, Synj1, Ctnnb1, Wrnip1, Mybl1,
Mettl25, Fkbp5, Ccdc59, Unc5a, Sall1, Git1, Trim39, Tmem120b, Zfp385b, Tab1, Prkar2a, Enah, Cenpb, Haus1, Ankrd10, Acp2, Ywhah, G3bp2, Dpysl2, Atad2, Adgrl1, Lyrm7, Ptpn2, Epc2, Zfp335,
Snca, Kpna2, Ap1g1, Gnaz, Crlf3, Mllt10, Nol4l, Dck, Sema7a, Psip1, Atp1b1, Zfp386, Neto2, Fam167a, Srrt, Usp3, Ptar1, Tsg101, Nrf1, Socs2, Rom1, Nrbf2, Cep135, Cebpg, Bhlhe40,
Ythdf2, Dcaf11, Phyhipl, Mmaa, Srsf7, Zeb1, Bicdl1, Itgb1, Sipa1l2, Enc1, Seh1l, Dguok, Vezf1, Ehd1, Rbfox2, Topbp1, Smad2, C2cd4a, Gypa, Mroh5, Dmxl1, Akap1, Esyt2, Cdc5l, Top1
